colanic acid metabolic process
Escherichia coli K-12, Gene Ontology annotations

The chemical reactions and pathways involving colanic acid, a capsular bacterial polysaccharide composed of glucose, galactose, fucose and glucuronic acid residues.

Identifier: GO:0046377
Synonyms: colanic acid metabolism
Parent terms: is a macromolecule metabolic process; is a carbohydrate derivative metabolic process
Child terms with annotated genes: colanic acid biosynthetic process (20)
Aspect: biological process
Evidence codes: IGC genomic context; IMP mutant phenotype

Genes annotated directly (3):
- wcaD (colanic acid polymerase): acts upstream of or within, IGC PMID:8759852
- wcaL (putative colanic acid biosynthesis glycosyl transferase WcaL): acts upstream of or within, IMP PMID:8759852
- wza (outer membrane polysaccharide export protein Wza): acts upstream of or within, IGC PMID:8759852

Further genes annotated to more specific terms (20):
- cpsB (mannose-1-phosphate guanylyltransferase)
- fcl (GDP-L-fucose synthase)
- galE (UDP-glucose 4-epimerase)
- galU (UTP--glucose-1-phosphate uridylyltransferase)
- gmd (GDP-mannose 4,6-dehydratase)
- manA (mannose-6-phosphate isomerase)
- mcbA (DUF1471 domain-containing protein McbA)
- ugd (UDP-glucose 6-dehydrogenase)
- wcaA (UDP-glucuronate:2-O-Ac-beta-D-Gal-(1->3)-alpha-L-Fuc-(1->4)-2/3-O-Ac-alpha-L-Fuc-(1->3)-beta-D-Glc-PP-Und beta-(1,3)-glucuronosyltransferase)
- wcaB (colanic acid biosynthesis acetyltransferase WcaB)
- wcaC (colanic acid biosynthesis galactosyltransferase WcaC)
- wcaE (GDP-Fuc:2/3-O-Ac-alpha-L-Fuc-(1->3)-alpha-D-Glc-PP-Und alpha-(1,4)-fucosyltransferase)
- wcaF (colanic acid biosynthesis acetyltransferase WcaF)
- wcaI (colanic acid biosynthesis fucosyltransferase WcaI)
- wcaJ (UDP-glucose:undecaprenyl-phosphate glucose-1-phosphate transferase)
- wcaK (colanic acid biosynthesis pyruvyl transferase WcaK)
- wzb (protein-tyrosine phosphatase)
- wzc (protein-tyrosine kinase Wzc)
- wzxC (colanic acid repeat unit flippase)
- ypdI (colanic acid synthesis putative lipoprotein YpdI)
